Phenotype: larval muscle cell
Species: Drosophila melanogaster
Database: FlyBase phenotype annotations (phenotypic class, or the anatomical structure affected)
Description: Any muscle cell of the larva.
Identifier: FBbt:00058231
Synonyms: embryonic/larval muscle cell
Parent terms: is a muscle cell; part of larval muscle system
Child terms with annotated genes: larval somatic muscle cell (238); larval visceral muscle cell (22)

Genes whose perturbation gives this phenotype (3):
- Cisd2 (CDGSH iron sulfur domain 2): Cisd<KO> (larval stage) PMID:37626046
- park (parkin): park<1> (larval stage) PMID:37626046
- Pink1 (PTEN-induced putative kinase 1): Pink1<B9> (larval stage) PMID:37626046

Further genes annotated to more specific terms (242):
csw, twi, pyr, kn, rols, klar, Chro, slow, Svip, TER94, akirin, Raf, east, stck, cora, en, Lam, polo, shot, if, Stat92E, ksr, ed, N, Smn,
Nos, Mical, cdm, Antp, Ilk, Pkg21D, trn, nkd, Nlg2, Amph, tn, htl, Mitofilin, shakB, LanB1, Rae1, Msp300, insc, Pex5, mid, Syp, sd, Akt, mas, sxc,
alphaTub84B, tin, Col4a1, Poxm, mir-92b, blow, SCAR, emc, neur, Sod1, mTor, ap, mir-8, Pak, mib2, rut, Mef2, numb, aop, drl, ari-1, Tpi, Hem, sls, PyK,
vn, Ras85D, Cln7, unc-13, Git, nom, Sdc, Cdk1, Egfr, eve, Gyc76C, Nuak, mspo, nau, spen, E(spl)m8-HLH, zfh1, lin, cpx, spi, dos, stau, S, robo1, SH3PX1,
sns, LanB2, Fas3, AMPKalpha, ab, gcm, dpp, SmD3, pio, HDAC6, ths, rt, bib, FIG4, HLH54F, KaiR1D, Dad, byn, Su(H), lola, wech, fon, lbe, Mhc, hoip,
Lsm11, tsr, pav, sli, DAAM, spz, vnd, Tig, foi, bap, rho, WASp, ens, crp, LanA, Ubx, skd, Dr, pll, Ndg, mir-1, Tsp, Khc, eya, retn,
Msp, sgg, stumps, l(3)neo38, aos, org-1, how, dnt, Pfk, iav, beta4GalNAcTA, Fmr1, cher, Dyb, mys, SERCA, dnc, CG5608, tok, wts, Syx18, Sin3A, kuk, pnt, sing,
tw, Arl8, l(2)efl, wb, lqf, Alh, Sol1, esg, RyR, Kdm5, tup, tey, mute, Sec5, da, rost, Delta, slou, Galphao, Kdm2, wg, bsd, br, mbc, tub,
tum, Gug, Whamy, pon, kon, Arp3, flw, Mlp84B, vg, lmd, Mon1, Zasp52, Stacl, futsch, mam, Vrp1, cass, C3G, rictor, lms, pros, PIG-B, Ubc10, spdo, rhea,
koi, ReepA, sr, Gel, Wnt5, Six4, zip, Pen, myo, EloB, Pglym78, bocks, chn, dock, Grip, betaTub56D, l(1)adl1
